microRNA set: Zfp592
Species: Mus musculus
Database: miEAA, NPInter mature

microRNAs (4):
mmu-miR-1224-5p, mmu-miR-1962, mmu-miR-485-3p, mmu-miR-6240
